microRNA set: NONHSAG049466
Species: Homo sapiens
Database: miEAA, NPInter mature

microRNAs (5):
- hsa-miR-132-3p
- hsa-miR-212-5p
- hsa-miR-3529-5p
- hsa-miR-379-3p
- hsa-miR-668-3p
